lens fiber cell apoptotic process
Rattus norvegicus, Gene Ontology annotations

Any apoptotic process in a lens fiber cell. Lens fiber cells are elongated, tightly packed cells that make up the bulk of the mature lens in a camera-type eye.

Identifier: GO:1990086
Parent terms: is a epithelial cell apoptotic process
Aspect: biological process
Evidence codes: ISO sequence orthology

Genes annotated directly (4):
- E2f1 (E2F transcription factor 1): acts upstream of or within, ISO
- E2f2 (E2F transcription factor 2): acts upstream of or within, ISO
- Six3 (SIX homeobox 3): involved in, ISO
- Tgfbr2 (transforming growth factor, beta receptor 2): acts upstream of or within, ISO
